Organism: Homo sapiens
Source: Harmonizome dataset MW Enzyme Metabolite Associations
Set type: metabolite
Association: protein-metabolite associations from low-throughput or high-throughput metabolomics studies
Measurement: association by data aggregation

Genes (18):
- ALDH5A1 (aldehyde dehydrogenase 5 family member A1)
- BBOX1 (gamma-butyrobetaine hydroxylase 1)
- KDM2A (lysine demethylase 2A)
- KDM2B (lysine demethylase 2B)
- OXCT1 (3-oxoacid CoA-transferase 1)
- P4HA3 (prolyl 4-hydroxylase subunit alpha 3)
- PLOD1 (procollagen-lysine,2-oxoglutarate 5-dioxygenase 1)
- PLOD2 (procollagen-lysine,2-oxoglutarate 5-dioxygenase 2)
- PLOD3 (procollagen-lysine,2-oxoglutarate 5-dioxygenase 3)
- SDHA (succinate dehydrogenase complex flavoprotein subunit A)
- SDHB (succinate dehydrogenase complex iron sulfur subunit B)
- SDHC (succinate dehydrogenase complex subunit C)
- SDHD (succinate dehydrogenase complex subunit D)
- SUCLA2 (succinate-CoA ligase ADP-forming subunit beta)
- SUCLG1 (succinate-CoA ligase GDP/ADP-forming subunit alpha)
- SUCLG2 (succinate-CoA ligase GDP-forming subunit beta)
- TET1 (tet methylcytosine dioxygenase 1)
- TMLHE (trimethyllysine hydroxylase, epsilon)

Gene list: Succinic acid
Link: https://www.kegg.jp/entry/C00042
